# vascular transport

Organism: Mus musculus
Source: Gene Ontology annotations
Aspect: biological process
Evidence codes: ISO sequence orthology

The directed movement of substances, into, out of or within a cell, either in a vascular tissue or in the vascular membrane.

Genes annotated directly (1):
- Gja1 (gap junction protein, alpha 1): involved in, ISO

Further genes annotated to more specific terms (22):
Abcb1a Abcb1b Abcc1 Abcc2 Abcg2 Abcg3 Ager Cd36 Fabp5 Flvcr2 Lrp1 Mfsd2a Slc16a2 Slc1a5 Slc22a1 Slc22a2 Slc22a5 Slc27a1 Slc27a4 Slc2a1 Slc5a1 Slc5a6

Identifier: GO:0010232
Parent terms: is a vascular process in circulatory system; is a transport
Child terms with annotated genes: transport across blood-brain barrier (22)
